# arginyl-tRNA--protein transferase activity

Organism: Candida albicans SC5314
Source: Gene Ontology annotations
Aspect: molecular function
Evidence codes: IBA biological aspect of ancestor

Catalysis of the reaction: an N-terminal L-alpha-aminoacyl-[protein] + L-arginyl-tRNA(Arg) = H+ + N-terminal L-arginyl-L-amino acid-[protein] + tRNA(Arg).

Genes annotated directly (1):
- CAALFM_C200230WA (arginyltransferase): enables, IBA

Identifier: GO:0004057
Synonyms: arginyl-tRNA protein transferase activity
Parent terms: is a aminoacyltransferase activity; is a catalytic activity, acting on a protein; is a catalytic activity, acting on a tRNA
